Set: bronchitis
Species: Homo sapiens
Database: Harmonizome dataset HPO Gene-Disease Associations
Description: A bronchial disease that is an inflammation of the bronchial tubes. It is caused by bacteria and viruses. The disease has_symptom cough with mucus, has_symptom shortness of breath, has_symptom low fever and has_symptom chest tightness. (Human Disease Ontology, DOID_6132)
Link: http://compbio.charite.de/hpoweb/showterm?id=HP:0012387
Set type: phenotype
Association: gene-phenotype associations by mapping disease genes to disease phenotypes
Measurement: association by data aggregation

Genes (28):
TNFRSF13B, C1R, DRC2, GNPTAB, ATM, ZMYND10, SCNN1A, SPAG1, ICOS, CD79A, MGP, DNAAF1, HYDIN, ZBTB24, RPGR, CD79B, IL2RG, TAP2, ODAD2, SCNN1G, DNMT3B, CFAP298, SCNN1B, TAPBP, DNAAF5,
NBN, DNAAF11, TAP1
